HELZ
Homo sapiens, Enrichr library BioPlex 2017

Set type: proteins that physically interact with the named protein or belong to its complex
Resource: http://bioplex.hms.harvard.edu/

Genes (12):
- BCAT1 (branched chain amino acid transaminase 1)
- CELA1 (chymotrypsin like elastase 1)
- CELA3A (chymotrypsin like elastase 3A)
- CLASRP (CLK4 associating serine/arginine rich protein)
- ESRP1 (epithelial splicing regulatory protein 1)
- HCFC2 (host cell factor C2)
- KLHL20 (kelch like family member 20)
- NXF2 (nuclear RNA export factor 2)
- PIGT (phosphatidylinositol glycan anchor biosynthesis class T)
- RACK1 (receptor for activated C kinase 1)
- RBFOX2 (RNA binding fox-1 homolog 2)
- THSD4 (thrombospondin type 1 domain containing 4)
